ZNF726 (zinc finger protein 726)
Homo sapiens, ChEA3 tissue library, retina

Content: genes co-expressed with the factor in samples of this tissue

Co-expressed genes (300):
ZNF100, ZNF85, ZNF431, CHRNA7, ZNF492, ZNF826P, ZNF430, ZNF286B, ZNF891, ZNF66, POLR1HASP, ZNF493, ARL10, ZNF850, ZNF829, AC024560.3, ZNF814, ZDHHC15, CSPG4P12, ZNF527, FAM227A, ZBTB8B, ZNF788P, ZNF506, XRCC2,
LINC02210, DRC8, SLC25A40, PDE3B, ZNF285, ZNF257, ZNF273, ZNF766, SFXN2, ACBD7, FGF13, RTKN2, ZNF562, ZNF667, CEP43, ZNF793, GSDMB, CRYBB2P1, ZNF765, ZNF445, FIRRM, PGBD2, ZSCAN30, ZNF542P, ZNF585A,
RP11-313J2.1, ZNF347, ZC3H8, ZNF471, ADAT2, TPM3P9, CTCFL, KRABD5, B4GALNT2, ODF2L, KLF8, SEPTIN7P2, ZNF37BP, C2orf92, CCDC144BP, FSD2, ZNF675, C15orf40, PINLYP, ZNF169, FAM111B, ZNF224, LINS1, ZNF93, SRD5A1,
ZNF383, ZNF486, ZNF43, KCNK10, FAM221A, ZNF529, ZBTB8A, MMS22L, PDE10A, GK5, CLEC2D, PUS7L, KATNAL2, TCEANC2, SLC1A6, FLVCR1, ZNF439, ZNF519, EP400P1, ARHGAP15, CACNA1A, MCM9, TRPM8, PPHLN1, RBM28,
RAD51D, ZNF101, MSH5, CRLF3, RSPRY1, ASB3, AR, EFHC1, ZNF19, ORC4, ZNF429, RPS6KA5, ARHGAP28, XKR4, SFT2D2, CIBAR2, ZNHIT3, ZNF557, PRRG3, SLC35E3, ZNF200, HEMK2, ZNF208, TPTEP1, HMGB1P17,
TNFRSF13C, PCDHA4, CECR7, DYNAP, USP33, SPATA6L, RP11-551L14.4, TVP23A, ZKSCAN3, LHFPL5, INTU, CCDC90B, SPP2, ARL17A, RP11-47I22.4, ALG9, PPIP5K2, KPNA5, FAM241A, CYB5R4, RP11-504P24.3, CFAP69, ANKRD20A5P, BEST3, GFOD2,
SPC25, ZNF26, GSTM2, TAMM41, KCTD19, MPV17L, RP11-10O17.1, THUMPD1, EPPIN, ANKRD20A3P, ANKLE1, GOLGA2P5, ACSM2B, AP002962.1, TTC34, ASRGL1, ANKRD20A19P, ZNF480, SIGLEC10, FRK, XAF1, EPB41L4A, CMSS1, POTEC, HLA-DQA1,
ZNF546, LINC00680, ZNF114, ADGRD1, NFX1, CCDC169, SULT1B1, LRRC74B, GINS3, SERTAD4BP, HELB, NBPF9, CPN2, DNTTIP2, KIAA2012, CFAP251, CTC-281F24.3, TBC1D7, FSIP2, ERICH3, MORC4, EFCAB5, LCLAT1, GRIN2B, SIMC1,
SHISA9, ERVW-1, TEX35, NXNL2, MTERF1, CYP46A1, NEDD4, REL, CTD-2554C21.2, TAC4, ZNF774, HNRNPA1P54, KIR3DX1, CCDC144A, ZNF8, PDE1B, DNAH11, HTN1, OLA1P3, RP3-449O17.1, FCRL5, ZNF225, RP11-536C10.3, PACRGL, CFLAR,
ZNF665, RP11-307A17.2, FBXO15, PXYLP1, PTGES3L, KLRD1, CCDC30, SHC4, ZNF571, SHE, ZNF99, CCDC122, DELEC1, ASTN2, CLEC4E, KIAA1328, TBC1D8B, ATP9B, RP11-111M22.2, TMEM212, CYB5R5, PAXIP1, TPTE2P6, LIN28A, C4orf36,
TECRL, APOL4, PAX5, RP11-749H20.3, GOLGA8J, KCNV1, TMEM45A, OLR1, GLIPR1L2, CHRM5, TPH2, INO80C, ZNF585B, MYLK3, ALG11, RP11-402K9.1, FAM153B, PDE11A, ZNF813, ZC3H11D, TPRXL, ANGPT4, TCAF2, HYKK, PDCD6IPP2,
GOLGA2P11, ZNF333, RP11-386I23.1, HTN3, SHISAL2A, CYSLTR1, TMEM182, RP5-1198O20.5, TEX10, TMPRSS11BNL, AKR1B15, MGAT4C, ABO, TSEN2, RP5-1000K24.2, FAM106A, BTNL9, KYNU, TNFRSF9, MTATP6P19, MAB21L3, MTCO3P13, TMC2, PRDM7, ADAM32
